Organism: Homo sapiens
Source: miEAA, HMDD precursor

microRNAs (6):
hsa-mir-141 hsa-mir-192 hsa-mir-200a hsa-mir-200b hsa-mir-205 hsa-mir-429

microRNA set: Nephrosclerosis
